bergmann fiber
Homo sapiens, Harmonizome dataset TISSUES Text-mining Tissue Protein Expression Evidence Scores

Filamentous glia fibers traversing the cerebellar cortex perpendicular to the surface. These fibers are the processes of Golgi epithelial cells. (BRENDA Tissue and Enzyme Source Ontology, BTO_0004908)

Set type: tissue
Association: protein-tissue associations from automated text-mining of biomedical literature
Measurement: association by text-mining

Genes (23):
- NR2C2 (nuclear receptor subfamily 2 group C member 2)
- SDC3 (syndecan 3)
- RBPJ (recombination signal binding protein for immunoglobulin kappa J region)
- NOTCH2NLA (notch 2 N-terminal like A)
- NOTCH2 (notch receptor 2)
- SLC1A3 (solute carrier family 1 member 3)
- VIM (vimentin)
- CSAD (cysteine sulfinic acid decarboxylase)
- GFAP (glial fibrillary acidic protein)
- HGFAC (HGF activator)
- FGF9 (fibroblast growth factor 9)
- NOTCH1 (notch receptor 1)
- GRIA4 (glutamate ionotropic receptor AMPA type subunit 4)
- PTN (pleiotrophin)
- CALB1 (calbindin 1)
- JAG1 (jagged canonical Notch ligand 1)
- RICTOR (RPTOR independent companion of MTOR complex 2)
- DLL1 (delta like canonical Notch ligand 1)
- DCX (doublecortin)
- GRIA1 (glutamate ionotropic receptor AMPA type subunit 1)
- DBH (dopamine beta-hydroxylase)
- PGF (placental growth factor)
- NES (nestin)
